# absent sternum

Organism: Mus musculus
Source: Mouse Genome Informatics, Mammalian Phenotype annotations of single-gene genotypes

missing long flat bone of the chest; articulates with clavicle and first seven rib pairs

Genes whose perturbation gives this phenotype (3):
- Foxc1 (forkhead box C1): Foxc1<tm1Blh>/Foxc1<tm1Blh> PMID:10479458
- Pdgfra (platelet derived growth factor receptor, alpha polypeptide): Pdgfra<tm10(Pdgfra/tor)Sor>/Pdgfra<tm10(Pdgfra/tor)Sor> PMID:12748302
- Tfap2a (transcription factor AP-2, alpha): Tfap2a<tm1Will>/Tfap2a<tm1Will> PMID:8622766; Tfap2a<tm1Jae>/Tfap2a<tm1Jae> PMID:8622765

Identifier: MP:0000158
Parent terms: is a abnormal sternum morphology
